microRNA set: mitophagy (GO:0000423)
Species: Rattus norvegicus
Database: miEAA, GO Annotations indirect mature

microRNAs (6):
- rno-miR-34a-5p
- rno-miR-30a-5p
- rno-miR-181a-5p
- rno-miR-30b-5p
- rno-miR-30c-5p
- rno-miR-290
